NONHSAG008671
Homo sapiens, miEAA, NPInter precursor

microRNAs (26):
hsa-mir-150, hsa-mir-32, hsa-mir-181c, hsa-mir-122, hsa-mir-411, hsa-mir-320a, hsa-mir-148a, hsa-mir-206, hsa-mir-448, hsa-mir-194-2, hsa-mir-181d, hsa-mir-107, hsa-mir-6807, hsa-mir-30c-1, hsa-mir-196a-2, hsa-mir-191, hsa-mir-210, hsa-mir-6838, hsa-mir-29c, hsa-mir-148b, hsa-mir-222, hsa-mir-216b, hsa-mir-6766, hsa-mir-421, hsa-mir-98,
hsa-mir-137
